ER-dependent peroxisome localization
Macaca mulatta, Gene Ontology annotations

A process in which a protein is transported to, or maintained at, a location in a peroxisome via the endoplasmic reticulum.

Identifier: GO:0106101
Parent terms: is a protein localization to peroxisome
Aspect: biological process
Evidence codes: IEA electronic annotation

Genes annotated directly (1):
- PEX16 (peroxisomal biogenesis factor 16): involved in, IEA
